Organism: Homo sapiens
Source: miEAA, miRTarBase mature

microRNAs (1):
hsa-miR-335-5p

microRNA set: TEKT3
